Organism: Homo sapiens
Source: Harmonizome dataset DisGeNET Gene-Disease Associations
Set type: disease
Association: gene-disease associations curated from genetic association studies
Measurement: genetic association by data aggregation from genome-wide association and other genetic association studies

Genes (49):
- ADA (adenosine deaminase)
- C4A (complement C4A (Chido/Rodgers blood group))
- CAT (catalase)
- CCR1 (C-C motif chemokine receptor 1)
- CD274 (CD274 molecule)
- CRP (C-reactive protein)
- CTLA4 (cytotoxic T-lymphocyte associated protein 4)
- DNASE1 (deoxyribonuclease 1)
- ERAP1 (endoplasmic reticulum aminopeptidase 1)
- FAS (Fas cell surface death receptor)
- FCGR2A (Fc gamma receptor IIa)
- FCGR2B (Fc gamma receptor IIb)
- HBA1 (hemoglobin subunit alpha 1)
- HBA2 (hemoglobin subunit alpha 2)
- HLA-B (major histocompatibility complex, class I, B)
- HLA-DPA1 (major histocompatibility complex, class II, DP alpha 1)
- HLA-DPB1 (major histocompatibility complex, class II, DP beta 1)
- HLA-DRB1 (major histocompatibility complex, class II, DR beta 1)
- IL10 (interleukin 10)
- IL12A (interleukin 12A)
- IL1A (interleukin 1 alpha)
- IL1B (interleukin 1 beta)
- IL1RN (interleukin 1 receptor antagonist)
- IL23R (interleukin 23 receptor)
- IL6 (interleukin 6)
- KLRC4 (killer cell lectin like receptor C4)
- LACC1 (laccase domain multifunctional purine nucleosidase 1)
- LEP (leptin)
- MEFV (MEFV innate immunity regulator, pyrin)
- MIF (macrophage migration inhibitory factor)
- NLRP3 (NLR family pyrin domain containing 3)
- NOD2 (nucleotide binding oligomerization domain containing 2)
- NT5E (5'-nucleotidase ecto)
- P2RX7 (purinergic receptor P2X 7)
- PLG (plasminogen)
- PMM2 (phosphomannomutase 2)
- PRG4 (proteoglycan 4)
- PRTN3 (proteinase 3)
- PTPN2 (protein tyrosine phosphatase non-receptor type 2)
- PTPN22 (protein tyrosine phosphatase non-receptor type 22)
- SMUG1 (single-strand-selective monofunctional uracil-DNA glycosylase 1)
- SNRNP70 (small nuclear ribonucleoprotein U1 subunit 70)
- STAT4 (signal transducer and activator of transcription 4)
- TLR4 (toll like receptor 4)
- TNFRSF1A (TNF receptor superfamily member 1A)
- TRAF3IP2 (TRAF3 interacting protein 2)
- TREX1 (three prime repair exonuclease 1)
- TRIM21 (tripartite motif containing 21)
- UBAC2 (UBA domain containing 2)

Set: Pericarditis
A pericardium disease that is characterized by an inflammation of the pericardium and has_symptom chest pain. (Human Disease Ontology, DOID_1787)
Link: https://www.disgenet.org/browser/0/1/0/C0031046
